Organism: Homo sapiens
Source: GenCC gene-disease validity submissions

Genes (1):
- PLG (plasminogen): definitive (autosomal recessive, ClinGen) PMID:9242524 PMID:9375744; strong (autosomal recessive, Genomics England PanelApp); strong (autosomal recessive, Labcorp Genetics (formerly Invitae)) PMID:9242524 PMID:9834305; supportive (autosomal recessive, Orphanet) PMID:16849641; 1 more

Disease: hypoplasminogenemia
Identifier: MONDO:0009009
